Compound: PD228266
Species: Homo sapiens
Database: Probes & Drugs

Targets (15):
- HSP-16.2: biochemical pActivity 5.57
- SMN1 (survival of motor neuron 1, telomeric): biochemical pActivity 4.9
- CYP1A2 (cytochrome P450 family 1 subfamily A member 2): biochemical pActivity 5.4
- RORC (RAR related orphan receptor C): biochemical pActivity 4.45
- HSD17B10 (hydroxysteroid 17-beta dehydrogenase 10): biochemical pActivity 5.1
- KDM4E (lysine demethylase 4E): biochemical pActivity 4.5
- MAPT (microtubule associated protein tau): biochemical pActivity 4.5
- ALDH1A1 (aldehyde dehydrogenase 1 family member A1): biochemical pActivity 4.45
- HPGD (15-hydroxyprostaglandin dehydrogenase): biochemical pActivity 4.7
- RAB9A (RAB9A, member RAS oncogene family): biochemical pActivity 5.55
- SKN-1: biochemical pActivity 4.8
- TP53 (tumor protein p53): biochemical pActivity 7.1
- CYP2C19 (cytochrome P450 family 2 subfamily C member 19): biochemical pActivity 4.7
- NPC1 (NPC intracellular cholesterol transporter 1): biochemical pActivity 5.45
- PVDQ: biochemical pActivity 4.62
